Organism: Homo sapiens
Source: Harmonizome dataset DisGeNET Gene-Disease Associations
Set type: disease
Association: gene-disease associations curated from genetic association studies
Measurement: genetic association by data aggregation from genome-wide association and other genetic association studies

Genes (269):
SULT2B1 TYMS DRD4 FLG EGF CSTA IL22 CD47 IGF1 KRT20 DEFB4A HMGA2 HSPB3 CX3CL1 CSPG4 EZR CLDN7 RARA CALM3 ABCC1 KLK7 CD8A IRF8 NRAS PLXNA2
MAPK1 PYCARD ELANE ALB BCL2 STAR ALK ERCC1 ERCC2 IVL TIMM8A SPP1 CYP4F22 KRT1 MDM2 MIF IL1B POU5F1 PRB2 SUB1 DSG1 CASP3 EGFR ABCB1 FMR1
MUC1 HSPB2 HPGDS RASGRF1 SMUG1 EPO MT-CO2 HIF1A BRCA1 BMP2 PTEN TNF KLK5 GLB1 MAPK8IP2 CD68 DEPDC1B DMD TST GYPA PIK3CD FOSL1 VCX CHEK2 ANXA5
IL6 CAMKMT GYPE NLRX1 MTOR PTGS2 TOP2A CTNNB1 SOCS3 LAG3 RASSF1 NPHS1 RPE65 CREG1 CRP GJB2 SUMF1 HPGD CDKN2A ALOX12B CHEK1 CDC25C CD44 CA9 HEATR3
TNFSF10 RTN4R ELOVL4 CDSN CERS3 ACE LGR5 EPHB4 MMP9 SETD2 PDGFRA PIWIL2 VCX3A MSH2 CCL2 ARSD FOXP3 IVNS1ABP MUC5B SHBG CLDN1 KLK6 DCPS TIMP1 ICAM1
MS4A1 HRAS ANOS1 COL11A2 EPAS1 MAPK8 CALM1 PLAGL1 CYP2B6 CFLAR MGMT COL7A1 KLK14 PNPLA1 SERPINE1 SLC27A4 BRAF CASP14 TERT KDR MIB1 MLH1 GYPB BEST1 VIP
SSX2B GADD45A PUDP PCLAF PIK3CG SSX2 SMARCB1 THBD PTH CDK1 LAMB1 RAB40B HIF3A ALOXE3 CFH ARSA PRIMA1 MIEF1 TBC1D9 GBA1 PRKCB CD274 AKT1 SPINK1 MITF
TP53 ERBB2 VEGFC UBASH3A PIK3CA POLD1 SS18 TIMP2 MMP2 PSD HPSE IL17F MRC1 ATF1 HSPB1 SERPINA5 TACC3 IGF2 MKI67 SEC23B FGFR1 PTPN11 LGALS1 IL36B PECAM1
PIK3R2 KRIT1 IL17A TGM1 STS GPT ADAM19 SOCS5 LIPN APP IL33 PDCD1 PEBP1 SDR9C7 NME1 PARP1 VEGFA CCL7 WNT5A MYC SERPINB8 IDS MDM4 ICOS NLGN4X
ST14 ERCC5 FLNA STOM ISYNA1 IFNG STAT3 CALM2 EWSR1 CSF2 VCX3B BRCA2 KRT2 GSTA1 NIPAL4 SLURP1 BRD2 MERTK UTP4 FBP2 PIK3CB DEFB4B CCR5 VIM EPHB2
FOS CAD TGFB1 AVP GH1 BTD MTAP PROM1 HCCS PI3 CTRL KIT PTK2B KRT10 KRAS ABCB4 GAB2 NPHS2 SPINK5

Gene set: Ichthyosis
An abnormality of the skin characterized the presence of excessive amounts of dry surface scales on the skin resulting from an abnormality of keratinization. (Human Phenotype Ontology, HP_0008064)
Link: https://www.disgenet.org/browser/0/1/0/C1835851
